Organism: Xenopus laevis
Source: Gene Ontology annotations
Aspect: molecular function
Evidence codes: IEA electronic annotation

Genes annotated directly (2):
- mmd.L (monocyte to macrophage differentiation-associated L homeolog): enables, IEA
- prf1.L (perforin 1 L homeolog): enables, IEA

GO term: pore-forming activity
An activity in which a protein is inserted into the membrane of another cell where it forms transmembrane pores. Pores disrupts the integrity of the cell membrane, resulting in deregulated ion homeostasis, cellular dysfunction, and can result in cell death.
Identifier: GO:0140911
Synonyms: pore forming activity
Parent terms: is a molecular_function
